# GOBP_MODIFIED_AMINO_ACID_TRANSPORT

Organism: Mus musculus
Source: MSigDB 2026.2.Mm, GO biological process

modified amino acid transport

Members (43):
- Afg3l2 (AFG3-like AAA ATPase 2)
- Slc16a12 (solute carrier family 16 (monocarboxylic acid transporters), member 12)
- Abcg2 (ATP binding cassette subfamily G member 2 (Junior blood group))
- Abcc1 (ATP-binding cassette, sub-family C member 1)
- Slc6a20b (solute carrier family 6 (neurotransmitter transporter), member 20B)
- Slc38a2 (solute carrier family 38, member 2)
- Slc25a40 (solute carrier family 25, member 40)
- Nherf1 (NHERF family PDZ scaffold protein 1)
- Slc6a8 (solute carrier family 6 (neurotransmitter transporter, creatine), member 8)
- Slc25a39 (solute carrier family 25, member 39)
- Slc22a4 (solute carrier family 22 (organic cation transporter), member 4)
- Gja1 (gap junction protein, alpha 1)
- Slc3a1 (solute carrier family 3, member 1)
- Abcc5 (ATP-binding cassette, sub-family C member 5)
- Abcc2 (ATP-binding cassette, sub-family C member 2)
- Slc25a32 (solute carrier family 25, member 32)
- Slc6a20a (solute carrier family 6 (neurotransmitter transporter), member 20A)
- Slc1a4 (solute carrier family 1 (glutamate/neutral amino acid transporter), member 4)
- Slc13a3 (solute carrier family 13 (sodium-dependent dicarboxylate transporter), member 3)
- Abcc4 (ATP-binding cassette, sub-family C member 4)
- Slc7a6 (solute carrier family 7 (cationic amino acid transporter, y+ system), member 6)
- Slc22a5 (solute carrier family 22 (organic cation transporter), member 5)
- Slc5a6 (solute carrier family 5 (sodium-dependent vitamin transporter), member 6)
- Slc22a8 (solute carrier family 22 (organic anion transporter), member 8)
- Slc16a9 (solute carrier family 16 (monocarboxylic acid transporters), member 9)
- Slc22a15 (solute carrier family 22 (organic anion/cation transporter), member 15)
- Ctns (cystinosis, nephropathic)
- Lrp2 (low density lipoprotein receptor-related protein 2)
- Folr1 (folate receptor alpha)
- Slc25a20 (solute carrier family 25 (mitochondrial carnitine/acylcarnitine translocase), member 20)
- Slc7a9 (solute carrier family 7 (cationic amino acid transporter, y+ system), member 9)
- Slc7a11 (solute carrier family 7 (cationic amino acid transporter, y+ system), member 11)
- Slc6a14 (solute carrier family 6 (neurotransmitter transporter), member 14)
- Slc19a1 (solute carrier family 19 (folate transporter), member 1)
- Mgst1 (microsomal glutathione S-transferase 1)
- Slc46a1 (solute carrier family 46, member 1)
- Slc22a16 (solute carrier family 22 (organic cation transporter), member 16)
- Folr2 (folate receptor beta)
- Slc6a12 (solute carrier family 6 (neurotransmitter transporter, betaine/GABA), member 12)
- Slc7a13 (solute carrier family 7, (cationic amino acid transporter, y+ system) member 13)
- Slc22a1 (solute carrier family 22 (organic cation transporter), member 1)
- Slc22a21 (solute carrier family 22 (organic cation transporter), member 21)
- Slc6a13 (solute carrier family 6 (neurotransmitter transporter, GABA), member 13)

Exact source: GO:0072337
